Relations of Homo sapiens WDFY4 in MSigDB transcription factor motif sets, through Pathway Commons

WDFY4 has its expression controlled by ELF2; ELK1; ETS1; ETS2; ETV4; ETV7; GABPA; GABPB2; JUN; KAT2B.